Organism: Homo sapiens
Source: Harmonizome dataset COMPARTMENTS Curated Protein Localization Evidence Scores
Set type: cellular component
Association: protein-cellular component associations by integrating evidence from manual literature curation
Measurement: association by literature curation

Genes (4):
CCIN, CYLC1, CYLC2, WBP2NL

Set: perinuclear theca
A condensed cytoplasmic structure that covers the nucleus of mammalian spermatozoa except for a narrow zone around the insertion of the tail. It shows two distinct regions, a subacrosomal layer and, continuing caudally beyond the acrosomic system, the postacrosomal sheath. The perinuclear theca has been considered a cytoskeletal scaffold responsible for maintaining the overall architecture of the mature sperm head; however, recent studies indicate that the bulk of its constituent proteins are not traditional cytoskeletal proteins but rather a variety of cytosolic proteins. (Gene Ontology, GO_0033011)
